# copper chaperone activity

Organism: Xenopus laevis
Source: Gene Ontology annotations
Aspect: molecular function
Evidence codes: IEA electronic annotation

Directly binding to and delivering copper ions to a target protein.

Genes annotated directly (3):
- cox17.L (cytochrome c oxidase copper chaperone COX17 L homeolog): enables, IEA
- sco2.S (synthesis of cytochrome C oxidase 2 S homeolog): enables, IEA
- cox17.S (cytochrome c oxidase copper chaperone COX17 S homeolog): enables, IEA

Identifier: GO:0016531
Synonyms: copper carrier activity
Parent terms: is a metallochaperone activity
